# perihilar interstitium

Organism: Mus musculus
Source: Alliance of Genome Resources curated wild-type expression
Aspect: anatomical structure

Genes expressed here (90):
- Hapln1 (hyaluronan and proteoglycan link protein 1): (TS23, RNA in situ)
- Npr3 (natriuretic peptide receptor 3): (TS23, RNA in situ)
- Ms4a6b (membrane-spanning 4-domains, subfamily A, member 6B): (TS23, RNA in situ)
- Csrp1 (cysteine and glycine-rich protein 1): (TS26, RNA in situ); (TS23, RNA in situ)
- Myct1 (myc target 1): (TS23, RNA in situ)
- Nid2 (nidogen 2): (TS23, RNA in situ)
- Wnt4 (WNT family member 4): (TS25, RNA in situ)
- Nr2f2 (nuclear receptor subfamily 2, group F, member 2): (TS23, RNA in situ)
- S1pr3 (sphingosine-1-phosphate receptor 3): (TS23, RNA in situ)
- Col5a2 (collagen, type V, alpha 2): (TS23, RNA in situ)
- Emilin1 (elastin microfibril interfacer 1): (TS23, RNA in situ); (TS26, RNA in situ)
- Cyp4a10 (cytochrome P450, family 4, subfamily a, polypeptide 10): (TS23, RNA in situ)
- Prrx1 (paired related homeobox 1): (TS23, RNA in situ)
- Col16a1 (collagen, type XVI, alpha 1): (TS23, RNA in situ)
- Sncaip (synuclein, alpha interacting protein (synphilin)): (TS23, RNA in situ)
- Col3a1 (collagen, type III, alpha 1): (TS23, RNA in situ); (TS23, RNA in situ) PMID:21386911
- Id2 (inhibitor of DNA binding 2): (TS23, RNA in situ)
- Elavl1 (ELAV like RNA binding protein 1): (TS23, RNA in situ)
- Sema5a (sema domain, seven thrombospondin repeats (type 1 and type 1-like), transmembrane domain (TM) and short cytoplasmic domain, (semaphorin) 5A): (TS23, RNA in situ)
- Myl9 (myosin, light polypeptide 9, regulatory): (TS23, RNA in situ)
- Zeb2 (zinc finger E-box binding homeobox 2): (TS26, RNA in situ)
- Casp4 (caspase 4, apoptosis-related cysteine peptidase): (TS23, RNA in situ)
- Sparc (secreted acidic cysteine rich glycoprotein): (TS23, RNA in situ)
- Khsrp (KH-type splicing regulatory protein): (TS23, RNA in situ)
- Igf1 (insulin-like growth factor 1): (TS23, RNA in situ)
- Foxi2 (forkhead box I2): (TS23, RNA in situ)
- Mfap4 (microfibrillar-associated protein 4): (TS23, RNA in situ)
- Actc1 (actin, alpha, cardiac muscle 1): (TS26, RNA in situ)
- Fgf20 (fibroblast growth factor 20): (TS23, RNA in situ)
- Vcan (versican): (TS23, RNA in situ)
- Kmt2e (lysine (K)-specific methyltransferase 2E): (TS23, RNA in situ)
- Lgals1 (lectin, galactose binding, soluble 1): (TS23, RNA in situ)
- Ptpro (protein tyrosine phosphatase receptor type O): (TS23, RNA in situ)
- Ptn (pleiotrophin): (TS23, RNA in situ)
- Peg3 (paternally expressed 3): (TS23, RNA in situ)
- Nebl (nebulette): (TS23, RNA in situ)
- Snai2 (snail family zinc finger 2): (TS23, RNA in situ)
- Ptch1 (patched 1): (TS28, RNA in situ)
- Olfml3 (olfactomedin-like 3): (TS23, RNA in situ); (TS26, RNA in situ)
- Gulp1 (GULP, engulfment adaptor PTB domain containing 1): (TS23, RNA in situ)
- Stard4 (StAR related lipid transfer domain containing 4): (TS23, RNA in situ)
- Hoxa11 (homeobox A11): (TS23, RNA in situ)
- Gja1 (gap junction protein, alpha 1): (TS23, RNA in situ)
- Tpm2 (tropomyosin 2, beta): (TS23, RNA in situ)
- Nampt (nicotinamide phosphoribosyltransferase): (TS23, RNA in situ)
- Pgf (placental growth factor): (TS23, RNA in situ)
- Lix1l (Lix1-like): (TS23, RNA in situ)
- Col14a1 (collagen, type XIV, alpha 1): (TS23, RNA in situ)
- Dnm3os (dynamin 3, opposite strand): (TS23, RNA in situ)
- Cfh (complement component factor h): (TS28, RNA in situ)
- Hand1 (heart and neural crest derivatives expressed 1): (TS23, RNA in situ)
- Sfi1 (Sfi1 homolog, spindle assembly associated (yeast)): (TS26, RNA in situ)
- Arc (activity regulated cytoskeletal-associated protein): (TS26, RNA in situ)
- Alx1 (ALX homeobox 1): (TS23, RNA in situ)
- C1qbp (complement component 1, q subcomponent binding protein): (TS23, RNA in situ)
- Mfap2 (microfibrillar-associated protein 2): (TS23, RNA in situ)
- Gna14 (guanine nucleotide binding protein, alpha 14): (TS26, RNA in situ)
- Meis1 (Meis homeobox 1): (TS23, RNA in situ)
- Dzip1 (DAZ interacting protein 1): (TS23, RNA in situ)
- Tgfb1i1 (transforming growth factor beta 1 induced transcript 1): (TS23, RNA in situ)
- Col6a3 (collagen, type VI, alpha 3): (TS23, RNA in situ)
- Aff3 (AF4/FMR2 family, member 3): (TS23, RNA in situ)
- Gria4 (glutamate receptor, ionotropic, AMPA4 (alpha 4)): (TS23, RNA in situ)
- Myc (Myc proto-oncogene, bHLH transcription factor): (TS23, RNA in situ)
- Pid1 (phosphotyrosine interaction domain containing 1): (TS23, RNA in situ)
- Tgfb2 (transforming growth factor, beta 2): (TS23, RNA in situ)
- Dcn (decorin): (TS28, RNA in situ); (TS26, RNA in situ)
- Col4a1 (collagen, type IV, alpha 1): (TS26, RNA in situ)
- Ltbp1 (latent transforming growth factor beta binding protein 1): (TS23, RNA in situ)
- Tcf21 (transcription factor 21): (TS23, RNA in situ)
- Syisl (Synpo2 intron sense-overlapping lncRNA): (TS23, RNA in situ)
- Npy2r (neuropeptide Y receptor Y2): (TS23, RNA in situ)
- Mtmr7 (myotubularin related protein 7): (TS23, RNA in situ)
- Col9a1 (collagen, type IX, alpha 1): (TS23, RNA in situ)
- Me2 (malic enzyme 2, NAD(+)-dependent, mitochondrial): (TS23, RNA in situ)
- Mmrn1 (multimerin 1): (TS23, RNA in situ)
- Tgfbi (transforming growth factor, beta induced): (TS23, RNA in situ)
- Tes (testin LIM domain protein): (TS23, RNA in situ)
- Nfs1 (nitrogen fixation gene 1 (S. cerevisiae)): (TS23, RNA in situ)
- Dact1 (dishevelled-binding antagonist of beta-catenin 1): (TS23, RNA in situ)
- Hoxa10 (homeobox A10): (TS23, RNA in situ)
- Ifit1 (interferon-induced protein with tetratricopeptide repeats 1): (TS28, RNA in situ); (TS26, RNA in situ)
- Rarb (retinoic acid receptor, beta): (TS26, RNA in situ)
- Susd2 (sushi domain containing 2): (TS23, RNA in situ)
- Pdgfra (platelet derived growth factor receptor, alpha polypeptide): (TS26, RNA in situ); (TS23, RNA in situ)
- Niban1 (niban apoptosis regulator 1): (TS23, RNA in situ)
- Eya4 (EYA transcriptional coactivator and phosphatase 4): (TS23, RNA in situ)
- Tshz3 (teashirt zinc finger family member 3): (TS23, RNA in situ)
- Prickle2 (prickle planar cell polarity protein 2): (TS23, RNA in situ)
- Tgm5 (transglutaminase 5): (TS23, RNA in situ)

Further genes annotated to more specific terms (2):
Serpinf1 Col6a1

Identifier: EMAPA:28083
Parent terms: part of renal pelvis; part of renal interstitium
Child terms with annotated genes: perihilar fibroblast (6)
